PMC8772445-peerj-10-12776-s002.xlsx-mRNA-DS-TB Down-Regulated
Homo sapiens, Enrichr library Rummagene signatures

Study: PMC8772445
Set type: gene sets mined from supplementary tables of open-access papers
Resource: https://rummagene.com/

Labelled down (394):
RPL26, CCNH, ADI1, GABARAPL3, RPL22, P2RX1, TNFAIP3, NGRN, UBE2D2, TMSB10, EEF1A1, TOP1, NUS1, SWT1, SKP1, UCP2, ATP1B3, OAZ1, SDAD1, CDC26, ANAPC16, SARNP, SCYL2, CDC37, RPS14,
TAF2, CNOT2, RPS27A, DSTN, TMEM140, APRT, LPCAT1, SNRPD2, GTPBP1, MYO9B, BCAS2, WDR43, RPS21, FBL, CNBP, NSMCE1, NAPG, FOXO1, KIAA1191, PSMB4, EEF1G, RABEP1, BRD10, SKAP1, ILK,
CEP20, MRFAP1L1, ODC1, UQCR11, UFC1, PSMB1, RPS19, OTUD5, PSMD5, HSPA8, MTA2, DNAJC8, IGBP1, STRAP, DNAJA2, OCIAD2, NPM1, PIM2, MRPS21, RPL12, USP25, EIF3J, ZNF622, RPL24, KIAA1143,
PARK7, RPL36, RPL34, PPP2R5C, GZMA, EEF2, NT5C3A, TIMM8B, GPX4, RNASEH2B, GZMB, IGBP1C, RPS8, NAA38, BHLHE40, ARL2BP, RPS23, ANKIB1, RPL38, GET3, TRIAP1, MBNL3, TERF2, PEBP1, RPL11,
RPL15, HNRNPDL, RPSA2, SNAP23, RPLP1, LGALSL, NUP54, STRADB, UBA52, RPS15A, TUBB4B, HEMGN, CISD2, RASA3, CIRBP, NONO, ANKRD12, RPS9, BRD7, LTB, ERN1, PIP4K2A, DCUN1D1, RPLP0, NKG7,
FAM91A1, GTF2A2, RPL23, HEXIM1, RPS25, MEX3C, EIF3D, RPS6, SELENOW, TRANK1, SH2D1B, RPL18A, CAPRIN2, UBL5, PIGK, ETFA, ISCA1, RPIA, SARAF, COPS2, ANP32B, NFATC3, FOSB, ISG20L2, SS18,
ATF4, RAB8A, TCEAL8, KARS1, POLR2K, SNRPD1, POLE2, PLA2G12A, ECD, PABPC3, RARS1, H2AC8, RPL8, DNAJC7, PPM1A, NDUFA6, TAGLN2, ITGAL, SSR2, RPL18, CHORDC1, TPT1, MS4A1, RPL10A, MNAT1,
SEC31A, RPL9, BLOC1S5, BFAR, ST13P5, DEK, GMPS, CDK8, GLG1, ZBTB4, FCMR, CDC27, RACK1, UQCRH, CSE1L, HAT1, TBC1D31, COX8A, CAMLG, RPS28, TOMM7, TPM4, GTF3A, EIF3L, RPS3,
ZBTB1, NR4A2, TAF15, CHD1, UBL3, NLRP1, TRMT10C, RPS13, CPSF6, USP36, WHAMM, DDX24, TUBA4A, DCAF5, CLNS1A, SNRNP27, ELAVL1, MRPS7, GLYR1, LIN7C, AKIRIN1, USP16, RPL27, ST13P4, PTPN4,
RPS29, RAD23B, NOLC1, TENT2, RNF11, HNRNPU, PDCD10, FBXO7, LPXN, SLAIN2, LDHB, EMC3, PTGES3, DENND4A, DCTN6, MAPRE2, AKAP7, TMEM126A, RO60, RBL1, USP14, EIF1AX, NGDN, RPL19, CDV3,
ZEB1, USPL1, FAU, RPS20, IKZF3, HSPA9, ZBTB44, RORA, H2AC4, FMR1, MAP4K5, CSTF2T, CEP192, RNF114, PTPN12, RPS15, TAF10, CDC73, BCL10, RPL26L1, CLTA, RBM12, EEF1A1P5, UQCR10, DNAJA1,
PSMA2, EIF3M, BNIP3L, FLNA, PIK3C2A, CCL5, PRKCH, HSPE1, JAK1, UQCRHL, PSMG2, SEPTIN6, PCGF5, EIF1AY, KLRB1, UBQLN1, RPS2, HECA, ATP5F1C, RPS11, WDR83OS, FLI1, USP12, RPAP2, RBM7,
HCAR3, SPTY2D1, LSM7, MXI1, NDUFS5, RSF1, RPL7, STYX, HNRNPA0, ST13, RPL30, MRFAP1, UBE2F, PAIP2, STIL, RPS10, GABARAPL2, PAFAH1B1, CYCS, PA2G4, RPL14, GPX1, GZMH, RPL6, NOP53,
HNRNPUL1, ATP6V1F, SEC24B, PPP1CB, RPS17, ADNP2, RPS4X, JMY, TRAPPC5, KHDRBS1, TRAPPC1, FAXDC2, REL, EIF1, TRPC4AP, PFDN5, HAUS1, ZFP36L2, PDZK1IP1, RPL13, THRAP3, RPS5, ARL6IP1, CIAO2B, SRRM2,
MED10, ICE2, DNAJB6, STX11, CUTA, RTRAF, PAG1, PDS5A, ZC3H6, HCAR2, XRN1, HSPA5, RPS12, RGS10, RPL4, RPLP2, PSMA3, CEP120, MTURN, PCMTD2, TPT1P8, C1QBP, SRSF7, SMARCC1, ARMH3,
HERPUD1, PPP3R1, RIOK3, EIF4A3, RPS27, RPS16, NOB1, RASGRP1, TC2N, FNBP1, GABARAPL1, RPLP0P6, SMDT1, PABPC1, CORO1C, SLTM, SF3B6, RPSA, PSME4
